Organism: Homo sapiens
Source: DisGeNET, all sources
Class: Disease or Syndrome

Score 0.3 or more (1):
- FDFT1 (farnesyl-diphosphate farnesyltransferase 1)

Score 0.1 to 0.3 (56):
- ASNS (asparagine synthetase (glutamine-hydrolyzing))
- ATRX (ATRX chromatin remodeler)
- CAMK2B (calcium/calmodulin dependent protein kinase II beta)
- MTOR (mechanistic target of rapamycin kinase)
- GRIA3 (glutamate ionotropic receptor AMPA type subunit 3)
- GRIN2A (glutamate ionotropic receptor NMDA type subunit 2A)
- KCNQ2 (potassium voltage-gated channel subfamily Q member 2)
- MEFV (MEFV innate immunity regulator, pyrin)
- OPA1 (OPA1 mitochondrial dynamin like GTPase)
- PEX1 (peroxisomal biogenesis factor 1)
- PEX6 (peroxisomal biogenesis factor 6)
- PEX10 (peroxisomal biogenesis factor 10)
- PEX12 (peroxisomal biogenesis factor 12)
- PEX13 (peroxisomal biogenesis factor 13)
- PEX14 (peroxisomal biogenesis factor 14)
- PPP2R1A (protein phosphatase 2 scaffold subunit Aalpha)
- PRPS1 (phosphoribosyl pyrophosphate synthetase 1)
- PTCH1 (patched 1)
- PEX19 (peroxisomal biogenesis factor 19)
- PEX2 (peroxisomal biogenesis factor 2)
- PEX5 (peroxisomal biogenesis factor 5)
- QARS1 (glutaminyl-tRNA synthetase 1)
- PLA2G6 (phospholipase A2 group VI)
- PEX3 (peroxisomal biogenesis factor 3)
- PEX11B (peroxisomal biogenesis factor 11 beta)
- ST3GAL5 (ST3 beta-galactoside alpha-2,3-sialyltransferase 5)
- PIGQ (phosphatidylinositol glycan anchor biosynthesis class Q)
- PEX16 (peroxisomal biogenesis factor 16)
- CRIPT (CXXC repeat containing interactor of PDZ3 domain)
- TELO2 (telomere maintenance 2)
- FARS2 (phenylalanyl-tRNA synthetase 2, mitochondrial)
- WDR4 (WDR4 tRNA N7-guanosine methyltransferase non-catalytic subunit)
- LIAS (lipoic acid synthetase)
- DENND5A (DENN domain containing 5A)
- AGTPBP1 (ATP/GTP binding carboxypeptidase 1)
- PARS2 (prolyl-tRNA synthetase 2, mitochondrial)
- SETBP1 (SET binding protein 1)
- FOXP1 (forkhead box P1)
- PSAT1 (phosphoserine aminotransferase 1)
- BCL11A (BCL11 transcription factor A)
- NDE1 (nudE neurodevelopment protein 1)
- PEX26 (peroxisomal biogenesis factor 26)
- PRUNE1 (prune exopolyphosphatase 1)
- ZNF335 (zinc finger protein 335)
- SLC39A8 (solute carrier family 39 member 8)
- PLEKHG2 (pleckstrin homology and RhoGEF domain containing G2)
- UBA5 (ubiquitin like modifier activating enzyme 5)
- COG7 (component of oligomeric golgi complex 7)
- PGAP3 (post-GPI attachment to proteins phospholipase 3)
- TBCK (TBC1 domain containing kinase)
- PIGS (phosphatidylinositol glycan anchor biosynthesis class S)
- NACC1 (nucleus accumbens associated 1)
- ARX (aristaless related homeobox)
- UNC80 (unc-80 subunit of NALCN channel complex)
- LIPT2 (lipoyl(octanoyl) transferase 2)
- NPHP3-ACAD11 (NPHP3-ACAD11 readthrough (NMD candidate))

Score below 0.1, mostly text-mined (1):
EXOSC3

Disease: Profound global developmental delay
UMLS: C3553450
